Relations of Homo sapiens CNOT6L in curated interaction databases, through Pathway Commons

CNOT6L interacts with AGO1 (BioGRID) [PMID 29395067]; AGO2 (IntAct/BioGRID) [PMID 21981923, 29395067]; AGO3 (BioGRID) [PMID 29395067]; ANKRD17 (BioGRID) [PMID 29395067]; ANXA2R (IntAct/BioGRID) [PMID 30833792]; BTG2 (IntAct/BioGRID) [PMID 17353931]; BTG3 (BioGRID) [PMID 29395067, 33961781]; CAPZA1 (BioGRID) [PMID 33961781]; CAPZA2 (IntAct/BioGRID) [PMID 26186194, 28514442, 33961781]; CAPZB (BioGRID) [PMID 33961781, 35271311]; CEP192 (BioGRID) [PMID 29395067]; CEP85 (BioGRID) [PMID 29395067]; CHAF1A (BioGRID) [PMID 17452450]; CHAF1B (IntAct/BioGRID) [PMID 17452450]; CNOT1 (IntAct/DIP/BioGRID) [PMID 17452450, 21984185, 22977175, 26496610, 29395067, 33961781 and 1 more]; CNOT10 (IntAct/DIP/BioGRID) [PMID 17452450, 21984185, 27173435, 29395067, 33961781]; CNOT11 (IntAct/BioGRID) [PMID 27173435, 28514442, 29395067, 33961781]; CNOT2 (IntAct/BioGRID) [PMID 17452450, 26496610, 27173435, 29395067, 33961781]; CNOT3 (IntAct/DIP/BioGRID) [PMID 17452450, 21984185, 29395067, 33961781]; CNOT4 (BioGRID) [PMID 29395067]; CNOT6 (IntAct/BioGRID) [PMID 27173435, 29395067, 33961781]; CNOT7 (IntAct/DIP/BioGRID) [PMID 17452450, 21984185, 26186194, 27173435, 28514442, 29395067 and 2 more]; CNOT8 (IntAct/BioGRID) [PMID 17452450, 29395067, 32296183, 33961781]; CNOT9 (IntAct/DIP/BioGRID) [PMID 17452450, 21984185, 29395067, 33961781]; CPEB4 (BioGRID) [PMID 29395067].
CNOT6L interacts with DCC (BioGRID) [PMID 33961781]; DDX6 (BioGRID) [PMID 29395067]; EIF4ENIF1 (BioGRID) [PMID 29395067]; ESR1 (IntAct/BioGRID) [PMID 31527615]; ESR2 (BioGRID) [PMID 29509190]; FAM193A (BioGRID) [PMID 29395067]; FANCD2OS (BioGRID) [PMID 33961781]; FHL2 (BioGRID) [PMID 33961781]; GADD45B (IntAct/BioGRID) [PMID 28514442, 33961781]; GARRE1 (BioGRID) [PMID 29395067]; GPBP1L1 (IntAct/BioGRID) [PMID 28514442, 29395067, 33961781]; HELZ (BioGRID) [PMID 29395067]; KIAA0232 (BioGRID) [PMID 29395067]; LRRC40 (BioGRID) [PMID 33961781]; LRSAM1 (BioGRID) [PMID 33961781]; LZTR1 (IntAct/BioGRID) [PMID 20211142]; MACO1 (BioGRID) [PMID 29395067]; MAGEA9 (BioGRID) [PMID 33961781]; MAGEA9B (BioGRID) [PMID 33961781]; MAP4K4 (BioGRID) [PMID 33961781]; MEX3B (BioGRID) [PMID 29395067]; MIB1 (BioGRID) [PMID 29395067]; MINK1 (BioGRID) [PMID 33961781]; MMP7 (IntAct/BioGRID) [PMID 26186194, 28514442, 33961781]; N4BP2 (BioGRID) [PMID 29395067].
CNOT6L interacts with NANOS1 (BioGRID) [PMID 33961781]; NANOS2 (IntAct/BioGRID) [PMID 28514442, 33961781]; NFKB1 (IntAct/BioGRID) [PMID 27173435]; OBI1 (BioGRID) [PMID 29395067, 33961781]; PABPN1L (BioGRID) [PMID 33961781]; PAN2 (DIP) [PMID 21984185]; PDK4 (IntAct/BioGRID) [PMID 32707033]; PRC1 (BioGRID) [PMID 31586073]; PRRC2A (BioGRID) [PMID 29395067]; PRRC2B (BioGRID) [PMID 29395067]; RAB29 (IntAct/BioGRID) [PMID 28514442]; RAVER1 (BioGRID) [PMID 29395067, 33961781]; RC3H1 (BioGRID) [PMID 23663784, 26170170, 29395067]; RC3H2 (BioGRID) [PMID 23663784, 29395067]; RIBC1 (IntAct/BioGRID) [PMID 28514442, 33961781]; SCGN (BioGRID) [PMID 33961781]; SEC16A (BioGRID) [PMID 29395067]; SMG5 (BioGRID) [PMID 29395067]; SMG7 (BioGRID) [PMID 29395067]; ST7 (BioGRID) [PMID 29395067]; SUGT1 (BioGRID) [PMID 29395067]; TBKBP1 (BioGRID) [PMID 29395067]; TEX13A (IntAct/BioGRID) [PMID 28514442, 33961781]; TLR3 (BioGRID) [PMID 33961781]; TMEM131 (BioGRID) [PMID 29395067, 33961781].
CNOT6L interacts with TNKS1BP1 (IntAct/BioGRID) [PMID 17452450, 27173435, 29395067, 33961781]; TNRC6A (IntAct/BioGRID) [PMID 21981923, 21984185, 29395067]; TNRC6B (IntAct/BioGRID) [PMID 21981923, 29395067]; TNRC6C (IntAct/DIP/BioGRID) [PMID 21981923, 21984185, 29395067]; TOB1 (IntAct/BioGRID) [PMID 18377426, 28514442, 33961781]; TOB2 (BioGRID) [PMID 33961781]; TOP3B (BioGRID) [PMID 29395067]; TTC17 (BioGRID) [PMID 29395067]; UBAP2L (BioGRID) [PMID 29395067]; UHMK1 (IntAct/BioGRID) [PMID 32707033]; UNK (BioGRID) [PMID 29395067]; VASN (IntAct/BioGRID) [PMID 28514442]; VIRMA (BioGRID) [PMID 29507755]; YTHDF2 (BioGRID) [PMID 29395067]; YTHDF3 (BioGRID) [PMID 29395067]; ZC3H7A (BioGRID) [PMID 29395067]; ZFP36 (BioGRID) [PMID 21078877, 29395067]; ZSCAN1 (IntAct/BioGRID) [PMID 20211142].
CNOT6L is affected by divalent metal cation (IntAct) [PMID 14681455, 19558367, 24121232, 31320642, 33138308]; magnesium(2+) (IntAct) [PMID 14681455, 19558367, 24121232, 31320642, 33138308].
CNOT6L is in a complex with CNOT1 (IntAct/CORUM) [PMID 14681455, 19558367, 23232451, 24121232, 31320642, 33138308]; CNOT10 (IntAct/CORUM) [PMID 14681455, 19558367, 23232451, 24121232, 31320642, 33138308]; CNOT11 (IntAct/CORUM) [PMID 14681455, 19558367, 23232451, 24121232, 31320642, 33138308]; CNOT2 (IntAct/CORUM) [PMID 14681455, 19558367, 23232451, 24121232, 31320642, 33138308]; CNOT3 (IntAct/CORUM) [PMID 14681455, 19558367, 23232451, 24121232, 31320642, 33138308]; CNOT4 (IntAct) [PMID 14681455, 19558367, 24121232, 31320642, 33138308]; CNOT6 (CORUM) [PMID 23232451]; CNOT7 (IntAct/CORUM) [PMID 14681455, 19558367, 23232451, 24121232, 31320642, 33138308]; CNOT8 (IntAct/CORUM) [PMID 14681455, 19558367, 24121232, 31320642, 33138308]; CNOT9 (IntAct/CORUM) [PMID 14681455, 19558367, 23232451, 24121232, 31320642, 33138308]; TNKS1BP1 (IntAct/CORUM) [PMID 14681455, 19558367, 24121232, 31320642, 33138308].